Gene list: outward
Species: Homo sapiens
Database: Harmonizome dataset GeneRIF Biological Term Annotations
Set type: biological term
Association: gene-biological term associations from literature-supported statements describing functions of genes
Measurement: association by literature curation

Genes (38):
- SLC40A1 (solute carrier family 40 member 1)
- SLC5A1 (solute carrier family 5 member 1)
- CYBB (cytochrome b-245 beta chain)
- HVCN1 (hydrogen voltage gated channel 1)
- ABCB1 (ATP binding cassette subfamily B member 1)
- KCNE1 (potassium voltage-gated channel subfamily E regulatory subunit 1)
- CHMP4A (charged multivesicular body protein 4A)
- IL17A (interleukin 17A)
- GGA2 (golgi associated, gamma adaptin ear containing, ARF binding protein 2)
- KCNMA1 (potassium calcium-activated channel subfamily M alpha 1)
- SLC1A1 (solute carrier family 1 member 1)
- KCNQ1 (potassium voltage-gated channel subfamily Q member 1)
- M6PR (mannose-6-phosphate receptor, cation dependent)
- SLC6A3 (solute carrier family 6 member 3)
- KCNH2 (potassium voltage-gated channel subfamily H member 2)
- SLC11A2 (solute carrier family 11 member 2)
- KCNK3 (potassium two pore domain channel subfamily K member 3)
- KCNJ2 (potassium inwardly rectifying channel subfamily J member 2)
- CHMP2B (charged multivesicular body protein 2B)
- SLC6A4 (solute carrier family 6 member 4)
- KCNIP2 (potassium voltage-gated channel interacting protein 2)
- GGA1 (golgi associated, gamma adaptin ear containing, ARF binding protein 1)
- RAC1 (Rac family small GTPase 1)
- ABCC5 (ATP binding cassette subfamily C member 5)
- KCND3 (potassium voltage-gated channel subfamily D member 3)
- NOS3 (nitric oxide synthase 3)
- P2RX7 (purinergic receptor P2X 7)
- TRPM8 (transient receptor potential cation channel subfamily M member 8)
- GLRA1 (glycine receptor alpha 1)
- KCNE2 (potassium voltage-gated channel subfamily E regulatory subunit 2)
- CLTC (clathrin heavy chain)
- CHRM2 (cholinergic receptor muscarinic 2)
- CHMP4B (charged multivesicular body protein 4B)
- KCNK2 (potassium two pore domain channel subfamily K member 2)
- IFNG (interferon gamma)
- KCNJ18 (potassium inwardly rectifying channel subfamily J member 18)
- ANO2 (anoctamin 2)
- GGA3 (golgi associated, gamma adaptin ear containing, ARF binding protein 3)
